Organism: Homo sapiens
Source: ChEA3, GTEx co-expression library
Content: the 300 genes whose expression follows the factor's most closely across GTEx samples

Co-expressed genes (300):
KCNIP1, DCLK2, LHFPL3, DLL3, PLPPR1, CACNG4, RTP5, THRA, BEX4, SHISA9, ABI2, NSG2, CSMD3, PSD, LINC02525, SOX1-OT, GET1, TMEFF1, GNAO1, PEA15, SHISA7, DCX, NECAB2, GDF11, NCAM1,
ANKS1B, PLPPR3, SOX1, TMEM35A, SCOC, PPP2R2B, NPAS3, CSPG5, PIANP, DYNLL2, SMIM45, SORCS3, B4GAT1, NORAD, LSAMP, PLPPR5, AGAP1, EFNB3, PRKACB, TSR2, JAKMIP1, CTXN1, DSCAM, PNCK, RAB40B,
KIRREL3, DACH2, MORN4, INSYN2A, SCD5, LYPD1, LRRC4B, ASIC1, LRRC7, C18orf32, PNMA2, ARNT2, ZNF428, PTPRZ1, SLC35F1, ZNF883, BCAN, OMG, LIX1, GPR27, FAM171A1, TNR, CSRNP3, ADCYAP1R1, CCDC106,
OLIG2, MIR9-1HG, LY6H, SLC25A23, SLC9A6, OLIG1, YWHAE, CELF5, GAD2, LINC01122, GABRG1, SCN3A, TCEAL7, AMZ1, LRRTM1, DCTN1-AS1, NKAIN4, MDGA2, HSPBP1, CDH4, NRSN1, KNCN, SELENOW, TUBA1A, NCAM2,
MIR9-2HG, FAM171B, PAAF1, CENPVL3, KBTBD6, ARHGEF26-AS1, ELFN2, MRFAP1, SERP2, PCDH9, MTSS2, ARL3, FMN2, PCYT1B, LINC00237, MAP6, LUZP2, GUCY1B1, LINC01930, POU3F3, HCN2, ASTN1, ARF3, PSMD10, ITM2C,
CAMKV, DTNA, CACNA1E, OBI1-AS1, ENOPH1, CTNND2, MT3, CSMD2, LMO3, SOWAHA, GAD1, MRFAP1L1, TCEAL2, ADGRB1, NCS1, MED29, UCHL1, PREPL, EPB41L1, KCTD4, GDF1, GABRA5, NGRN, ZCCHC17, CALY,
PLPPR4, NACC2, ASB1, NR4A2, SPOCK3, SOX2, HABP4, CDIP1, PHYHIPL, SYT5, NECAB1, POU3F2, MMD2, GAREM2, FBXO2, GABARAPL2, RAB3C, SDC3, GPM6B, BEX1, ARPP19, LMTK3, METRN, RFK, C12orf76,
DIPK1C, PLEKHB1, LMF1, GRID1, ARHGEF9, C2orf80, SCAMP1, DNAL1, PRTFDC1, CLIP2, LRRC4C, TSPYL4, ZSWIM9, CXXC4, YJEFN3, CYP46A1, PHACTR3, KCNQ3, NLGN3, GABRA4, OPRK1, APLP1, CPNE6, IGIP, FUNDC1,
MAP2, VSTM2B, PPP2R2C, LOH12CR2, FAM168A, HMX1, FGF13, CDH8, AASDHPPT, ZNF853, MOCS2, SNPH, HHIPL1, NTSR2, MAPK1, BEX2, APBA1, BRINP3, TMEFF2, LINC00641, ASPHD1, TSPAN7, TTYH1, HMGCLL1, CDK5,
HTR2C, DNER, TBCB, SLC2A13, HRH3, TUBB2B, TMEM121, PTPRN2, SYT11, KCNK4, CASD1, BEX3, LINC00290, NDUFB8, SLC22A17, CFAP20DC-AS1, TMEM17, NIM1K, GRM7, AJAP1, GRIA3, AQP4, SNTG1, LINC01616, GRM3,
DLG2, GABRA2, MMP17, PALM, CADM2, FAM181B, SLC32A1, UROS, GPC5, STMN3, DSCAML1, LANCL2, HSD11B1L, MTURN, PRNP, LRRTM2, NLGN1, GABBR1, ZNF667-AS1, INPP5F, ITPK1, MEGF10, ABAT, ENHO, B3GAT2,
AKAP11, FAM169A, BRD3OS, C1QTNF4, CEP15, BAALC, PPP1R9A, LGI1, RTL8C, NCDN, PNMA5, GRIK4, FBLL1, LINC01114, TERF2IP, KLHL32, REEP2, IL17D, NAT14, CHST10, FEZ1, BTRC, KCNJ10, HDGFL3, OTUD6B-AS1

Transcription factor: SOX11 (SRY-box transcription factor 11)
